# HP_IMPAIRED_EXECUTIVE_FUNCTIONING

Organism: Homo sapiens
Source: MSigDB 2026.2.Hs, Human Phenotype Ontology

Impaired executive functioning. A disturbance of executive functioning, which is broadly defined as the set of abilities that allow for the planning, executing, monitoring, and self-correcting of goal-directed behavior while inhibiting task-irrelevant behavior. At least some degree of executive skill is needed to complete most cognitive tasks, and deficits in executive abilities are central to many clinical conditions, including fronto-temporal dementia. [PMID:28631987]

Members (16):
APTX CSF1R CTSA CYLD FAR1 FASTKD5 LAMB1 MMACHC MPV17 NPTX1 PDGFB RAB3A RRP12 SPG7 SPTLC1 VPS13D

Exact source: HP:0033051
